# MP_DECREASED_CIRCULATING_LACTATE_LEVEL

Organism: Mus musculus
Source: MSigDB 2026.2.Mm, Mammalian Phenotype Ontology

reduced amount of lactate in the blood which is produced from pyruvate by lactate dehydrogenase

Members (12):
Cebpd, Ednrb, Foxk2, Klf15, Lmna, Oxct1, Pdk4, Pfkm, Slc13a5, Sod2, Ucp2, Wdr45

Exact source: MP:0013404
